Organism: Gallus gallus
Source: Gene Ontology annotations
Aspect: cellular component
Evidence codes: IEA electronic annotation

Genes annotated directly (2):
- FMR1 (Fragile X messenger ribonucleoprotein 1): part of, IEA
- CYFIP1 (cytoplasmic FMR1 interacting protein 1): part of, IEA

GO term: translation repressor complex
A protein complex which is capable of translation repressor activity.
Identifier: GO:1903502
Parent terms: is a protein-containing complex
